hypercalcemia
Homo sapiens, Harmonizome dataset HPO Gene-Disease Associations

Link: http://compbio.charite.de/hpoweb/showterm?id=HP:0003072
Set type: phenotype
Association: gene-phenotype associations by mapping disease genes to disease phenotypes
Measurement: association by data aggregation

Genes (29):
MEN1, ALPL, CDC73, AP2S1, GTF2I, CDKN2C, TBL2, VHL, CDKN2B, CDKN1C, PDGFRB, CLIP2, LIMK1, GTF2IRD1, ELN, SDHB, SDHD, RET, CYP24A1, RFC2, NOTCH3, BAZ1B, COL10A1, GNA11, CASR,
CDKN1A, PTH1R, KIF1B, CDKN1B
